Organism: Rattus norvegicus
Source: Rat Genome Database disease ontology annotations
Evidence codes: IEP expression pattern

Genes annotated directly (1):
- Foxp1 (forkhead box P1): IEP PMID:21698235

Disease: trichostrongyloidiasis
A parasitic helminthiasis infectious disease that involves parasitic infection of animals and humans by nematodes of the superfamily Trichostrongyloidea.
Identifier: DOID:1255
Synonyms: trichostrongyloidiases
Parent terms: is a parasitic helminthiasis infectious disease; is a Strongylida Infections
